ATP-dependent 5'-3' DNA helicase activity (GO:0043141)
Caenorhabditis elegans, WormEnrichr library Coexpression Predicted GO Molecular Function 2018

Set type: genes predicted for the term from their co-expression with genes already linked to it

Genes (161):
npp-14, Y48B6A.10, wee-1.3, rrf-3, mrp-4, taf-2, dhc-1, luc-7L3, pab-1, rga-3, snrp-200, emb-4, tbck-1, cyk-4, cku-70, sinh-1, lag-2, rcor-1, eel-1, teg-4, his-48, zfr-1, ani-2, clk-2, wrn-1,
nprt-1, cyh-1, mes-4, zyg-9, cul-3, atl-1, cept-2, arid-1, tlk-1, K12D12.5, mcm-10, npp-9, znfx-1, polh-1, parp-1, such-1, chs-1, psme-4, rme-2, tat-3, met-2, ubr-1, lex-1, zyg-12, mut-7,
bmk-1, depd-5, rpn-1, hira-1, gpa-16, parg-1, pod-1, pigo-1, gcn-2, rgr-1, T16G12.6, imb-3, apc-17, msh-6, dog-1, cmtr-1, apc-1, R06F6.8, nmy-2, tim-1, srgp-1, cpsf-1, hex-3, mep-1, egg-4,
msh-5, mys-2, him-6, thum-1, ssl-1, xpc-1, orc-1, pole-1, vps-15, cye-1, polq-1, sin-3, Y48C3A.20, glp-1, athp-2, hat-1, ani-1, tbb-1, sftb-1, taf-1, nfi-1, mdt-17, rpn-2, msh-2, cdk-2,
pold-1, scc-1, wago-1, ced-3, klp-18, plk-1, npp-7, xpf-1, unc-71, ego-1, egl-45, spd-2, sep-1, scc-3, npp-16, atm-1, gly-14, phf-10, chl-1, rga-4, let-363, glh-3, mrp-7, div-1, smgl-2,
cec-10, tbcd-1, fcd-2, hmp-2, rnp-8, him-1, mre-11, prp-8, npp-10, Y57A10A.31, rha-1, uba-2, par-3, glo-2, kca-1, ubr-4, rtel-1, dhhc-8, gla-3, ari-1.4, eor-1, puf-8, ythc-2, taf-6.2, Y92H12BM.1,
par-4, lem-4, drp-1, gld-4, trr-1, dcr-1, xpb-1, ama-1, prg-1, klp-19, icp-1
